Organism: Mus musculus
Source: Mouse Genome Informatics, Mammalian Phenotype annotations of single-gene genotypes

Genes whose perturbation gives this phenotype (2):
- Efnb2 (ephrin B2): Efnb2<tm1.1Henk>/Efnb2<+> PMID:17158005; Efnb2<tm1Henk>/Efnb2<+> PMID:17158005
- Pax2 (paired box 2): Pax2<tm1Pgr>/Pax2<tm1Pgr> PMID:15242798

Further genes annotated to more specific terms (5):
Dlx5, Fgf3, Eya1, Six1, Pax3

Phenotype: small endolymphatic duct
reduced size of the small membranous canal which connects with both saccule and utricle of the membranous labyrinth, passes through the aqueduct of vestibule, and terminates in the endolymphatic sac
Identifier: MP:0008066
Parent terms: is a abnormal endolymphatic duct morphology
Child terms with annotated genes: short endolymphatic duct (6)
